Kinase: DYRK2 (dual specificity tyrosine phosphorylation regulated kinase 2)
Organism: Homo sapiens
Source: PTMsigDB
Category: kinase substrate sites curated by PhosphoSitePlus

Substrates and sites (18):
- PSMC4 (proteasome 26S subunit, ATPase 4): T25
- CARHSP1 (calcium regulated heat stable protein 1): S41; S30; S32
- CRMP1 (collapsin response mediator protein 1): S522
- EIF4EBP1 (eukaryotic translation initiation factor 4E binding protein 1): S65; S101
- TBK1 (TANK binding kinase 1): S527
- DYRK2 (dual specificity tyrosine phosphorylation regulated kinase 2): S483; T484; T32; T488; T82; Y309; S497; T33; S489
- DCX (doublecortin): S306
- SIAH2 (siah E3 ubiquitin protein ligase 2): S68; T119; T26; S16; S28
- KATNA1 (katanin catalytic subunit A1): S42; S109; T133
- DPYSL2 (dihydropyrimidinase like 2): S522
- CDC25A (cell division cycle 25A): S283; S321; S107; S18; S88; S320; S156; S185
- DPYSL3 (dihydropyrimidinase like 3): S522
- P84243: T45
- MAPT (microtubule associated protein tau): T212
- SNAI1 (snail family transcriptional repressor 1): S104
- NOTCH1 (notch receptor 1): T2511
- HSF1 (heat shock transcription factor 1): S363; S307; S320; S326; T323
- TP53 (tumor protein p53): S46
